GO term: U4atac/U6atac x U5 tri-snRNP complex
Species: Homo sapiens
Database: Gene Ontology annotations
Description: A spliceosomal snRNP complex that is formed by the association of the U4atac/U6atac and U5 snRNPs.
Identifier: GO:0071009
Synonyms: U4atac/U6atac.U5 snRNP complex
Parent terms: is a spliceosomal tri-snRNP complex
Aspect: cellular component
Evidence codes: NAS non-traceable author statement

Genes annotated directly (28):
- SNU13 (small nuclear ribonucleoprotein 13): part of, NAS PMID:38484052
- LSM3 (LSM3 homolog, U6 small nuclear RNA and mRNA degradation associated): part of, NAS PMID:38484052
- LSM2 (LSM2 homolog, U6 small nuclear RNA and mRNA degradation associated): part of, NAS PMID:38484052
- PRPF3 (pre-mRNA processing factor 3): part of, NAS PMID:38484052
- LSM8 (LSM8 homolog, U6 small nuclear RNA associated): part of, NAS PMID:38484052
- SNRNP200 (small nuclear ribonucleoprotein U5 subunit 200): part of, NAS PMID:38484052
- LSM4 (LSM4 homolog, U6 small nuclear RNA and mRNA degradation associated): part of, NAS PMID:38484052
- EFTUD2 (elongation factor Tu GTP binding domain containing 2): part of, NAS PMID:38484052
- PRPF6 (pre-mRNA processing factor 6): part of, NAS PMID:38484052
- PRPF4 (pre-mRNA splicing tri-snRNP complex factor PRPF4): part of, NAS PMID:38484052
- PRPF8 (pre-mRNA processing factor 8): part of, NAS PMID:38484052
- SNRPB (small nuclear ribonucleoprotein polypeptides B and B1): part of, NAS PMID:38484052
- SNRNP40 (small nuclear ribonucleoprotein U5 subunit 40): part of, NAS PMID:38484052
- SNRPG (small nuclear ribonucleoprotein polypeptide G): part of, NAS PMID:38484052
- SNRPD2 (small nuclear ribonucleoprotein D2 polypeptide): part of, NAS PMID:38484052
- SNRPE (small nuclear ribonucleoprotein polypeptide E): part of, NAS PMID:38484052
- SART1 (spliceosome associated factor 1, recruiter of U4/U6.U5 tri-snRNP): part of, NAS PMID:38484052
- SNRPD3 (small nuclear ribonucleoprotein D3 polypeptide): part of, NAS PMID:38484052
- CENATAC (centrosomal AT-AC splicing factor): part of, NAS PMID:38484052
- USP39 (ubiquitin specific peptidase 39): part of, NAS PMID:38484052
- LSM6 (LSM6 homolog, U6 small nuclear RNA and mRNA degradation associated): part of, NAS PMID:38484052
- SNRPF (small nuclear ribonucleoprotein polypeptide F): part of, NAS PMID:38484052
- LSM5 (LSM5 homolog, U6 small nuclear RNA and mRNA degradation associated): part of, NAS PMID:38484052
- DDX23 (DEAD-box helicase 23): part of, NAS PMID:38484052
- TXNL4B (thioredoxin like 4B): part of, NAS PMID:38484052
- SNRPD1 (small nuclear ribonucleoprotein D1 polypeptide): part of, NAS PMID:38484052
- LSM7 (LSM7 homolog, U6 small nuclear RNA and mRNA degradation associated): part of, NAS PMID:38484052
- PRPF31 (pre-mRNA processing factor 31): part of, NAS PMID:38484052
